# POU2F2 (POU class 2 homeobox 2)

Organism: Homo sapiens
Source: ChEA3 tissue library, lymphatic
Content: genes co-expressed with the factor in samples of this tissue

Co-expressed genes (300):
POU2AF1, PAX5, CD37, SPIB, CD22, SYK, HLA-DMB, RP11-330H6.5, CD180, BTK, TNFRSF13B, BLK, SP140, MS4A1, CD79B, CD79A, CYB561A3, CLEC17A, KCNC3, CLECL1, CSK, ST6GAL1, NIBAN3, TLR10, CARD11,
EHD3, SEL1L3, NCF1B, HLA-DOA, ELL3, ZNF395, BLNK, GGA2, BANK1, STAT6, FCHSD2, CD19, SLC2A11, ZNF860, ATP2A3, CD74, TBC1D27P, BCAS4, MGAT3, BTN2A2, SNX29P1, LPAR5, TCF3, ZC3H12D, RABEP2,
NCF1, TFEB, ORAI2, RALGPS2, TNFRSF13C, SWAP70, HLA-DOB, GEN1, GRAPL, CD72, WDFY4, TLR6, PRAG1, SLC12A3, RP11-876N24.1, ICOSLG, IRF8, PTPN1, BCL11A, CPNE5, QSOX2, RUBCNL, LYN, NPM1P25, HLA-DQA1,
CTC-281F24.3, NAPSB, CD40, WNT10A, HLA-DQB1, HIVEP3, BTBD6P1, HLA-DPB1, TRAK1, KLHL6, IKZF3, SYVN1, FMNL3, CARMIL2, FCRL1, MAP3K14, PARP1, HLA-DRA, RAB30, CHMP7, PARP15, SIPA1L3, FBXO41, IFNLR1, RUNDC1,
JADE2, DGKG, MICAL3, GM2A, ANKRD13A, VHL, PPM1K, TTC21A, SHISA8, RAPGEF1, QRSL1, NCF1C, KCNN4, FCRL5, FCMR, LAPTM5, OR6S1, STX7, GRK3, SEMA7A, ARHGAP25, HVCN1, MARCHF1, SNX29P2, ARL11,
SMARCB1, PLXNA3, GRB2, IRF4, BOD1L1, MCOLN2, PRKCB, CHD7, DEPDC5, CTD-2509G16.3, PLD4, FCRLA, KDM4B, FFAR1, PRKD2, HLA-DMA, FBXO46, TMEM131, KCNAB3, OSBPL10, JADE3, IL18BP, TLR7, CNR2, RHBDF2,
TLE3, IQSEC1, E2F5, KLHL14, PXK, KDM2B, USP6NL, DUSP22, LYL1, ARHGAP24, VOPP1, TLR9, SRRM2, TRIM38, AIM2, CNTRL, NUP210, RP11-815I9.3, TMEM268, AMPD3, CIITA, DENND5B, PIK3C2B, TCL1A, ZNF804A,
RCCD1, BEND4, PRCD, ZNF107, RFTN1, ZNF580, CTA-150C2.20, ZC3H4, SIDT2, SAFB2, BTN1A1, TBC1D22A, ZNF594, LARGE2, ANKRD11, IFT57, BASP1, COL9A3, FCGR2B, MED26, STRBP, RPL9P33, SYMPK, ZNF439, GTSF1L,
CAPN14, ZNF397, TNK2, LENG8, DENND4B, MS4A14, NAPSA, ERICH1, TSPAN33, CBLN3, FGD2, INPP5D, PLEKHF2, CDCA7L, MSGN1, UPF3A, ITPR1, OGG1, FAM177B, BNIP3P41, ACIN1, TRAF4, CEP250, ZNF101, PLEKHA2,
ZNF418, ITSN2, PTPN6, LTO1, UTP6, ZC3H18, CYBB, FBXO10, RHOH, ANP32A, ZBTB12, RP11-1134I14.2, COL19A1, ZMIZ2, ANKRD33B, VAV2, SLC5A10, NGLY1, LAX1, NPIPB11, NSUN5P1, ZSCAN29, SLC4A5, GRIPAP1, RASGRF1,
NIPA1, TMEM154, C15orf40, CBFA2T3, CXCR5, SLC15A4, MARF1, SP140L, DBNL, PDCD7, RP11-1212A22.7, BHLHE41, PRDM15, BNIP3P11, ANGPTL6, RBM6, MTMR4, HPS4, HNRNPD, ATPAF2, BRD4, ZNF789, VAV1, PNN, HNRNPUL2,
MBD4, DTX1, SMG9, RINL, SETBP1, CARNS1, ARHGAP17, SLC25A19, MRPS25, AC006987.6, TAF15, DTNBP1, PLEKHG7, RCSD1, ARHGEF2, PRR12, SIDT1, HLA-DRB1, SETD1A, FAM53B, BCL2, CCDC106, ADAM28, NFKBIE, TRAF3
